# Triangular mouth

Organism: Homo sapiens
Source: DisGeNET, all sources
Class: Finding

Score 0.1 to 0.3 (14):
BUB1B, DVL1, DVL3, ERCC2, LAMB2, ROR2, PIGA, TFAP2B, WNT5A, COLQ, GTPBP2, NCAPG2, NXN, KIF7

UMLS: C1849341
